# hydroquinone glucosyltransferase activity

Organism: Arabidopsis thaliana
Source: Gene Ontology annotations
Aspect: molecular function
Evidence codes: IEA electronic annotation

Catalysis of the reaction: hydroquinone + UDP-D-glucose = H+ + hydroquinone O-beta-D-glucopyranoside + UDP.

Genes annotated directly (1):
- GT72B1 (UDP-Glycosyltransferase superfamily protein): enables, IEA

Identifier: GO:0050505
Parent terms: is a UDP-glucosyltransferase activity
